Ep
Caenorhabditis briggsae, WormBase anatomy annotations

embryonic cell

Identifier: WBbt:0006612
Parent terms: is a E lineage cell; is a embryonic cell

Genes expressed here (1):
- Cbr-pop-1 (Protein CBR-POP-1): WBPaper00032323
